Organism: Bos taurus
Source: Gene Ontology annotations
Aspect: biological process
Evidence codes: IBA biological aspect of ancestor

Genes annotated directly (2):
- CMPK2 (cytidine/uridine monophosphate kinase 2): involved in, IBA
- DTYMK (deoxythymidylate kinase): involved in, IBA

GO term: dUDP biosynthetic process
The chemical reactions and pathways resulting in the formation of dUDP, deoxyuridine diphosphate (2'-deoxy-5'-uridylyl phosphate).
Identifier: GO:0006227
Synonyms: dUDP anabolism; dUDP biosynthesis; dUDP formation; dUDP synthesis
Parent terms: is a deoxyribonucleoside diphosphate biosynthetic process; is a pyrimidine deoxyribonucleoside diphosphate biosynthetic process; is a pyrimidine deoxyribonucleotide biosynthetic process; is a dUDP metabolic process
